# PIK3CB (phosphatidylinositol-4,5-bisphosphate 3-kinase catalytic subunit beta)

Organism: Homo sapiens
Source: KEA3, prePPI library
Content: binding partners predicted by PrePPI

Interacting proteins (611):
AATF, ABCG1, ABI1, ACAA1, ACACB, ACADM, ACADVL, ACOX1, ACOX2, ACOX3, ACSL1, ACSL5, ACTN1, ACVRL1, ADAM10, ADAM17, ADAM9, ADAMTS13, ADIPOR2, ADNP, ADORA2B, ADRA2A, AGK, AGPAT3, AGPAT5,
AGTR2, AHCTF1, AIMP1, AKT1, AKT2, AKT3, AKTIP, ALAS1, ALK, ALMS1, ANAPC5, ANAPC7, ANXA7, AP3B1, APC, APOE, APP, ARFGEF1, ARFIP1, ARHGAP6, ARL8B, ATM, ATP2A2, ATP2C1, ATP7A,
ATP7B, ATR, AURKA, B4GALT1, BCL2, BCL2L11, BCL6, BIRC6, BIRC7, BLNK, BLOC1S3, BLOC1S6, BRAF, BRAP, BTK, BUB1B, C5, CA8, CAB39, CAB39L, CASP3, CAT, CBL, CBLB, CBLC,
CBLL1, CCDC47, CCDC80, CCDC88A, CCL15, CCL23, CCN1, CCNB1, CCNG1, CCNT1, CCNT2, CCNY, CD164, CD2AP, CD36, CD40, CD44, CD74, CD9, CDC27, CDH13, CDK6, CDS1, CDS2, CEP162,
CHEK1, CHUK, CKAP5, CKS1B, CLASP1, CLASP2, CLCN3, CLTC, CMTM4, CMTM6, COL1A1, COL26A1, COL3A1, COPA, CPT1A, CPT1B, CPT2, CREB1, CRIPTO, CRIPTO3, CRK, CRKL, CSF1, CSNK1A1, CTNNB1,
CUL3, CUL5, CX3CL1, CXCR4, DBNL, DGKB, DGKD, DGKE, DGKG, DGKH, DGKQ, DIAPH2, DLD, DLG1, DMP1, DNAJC13, DOCK2, DPM1, DRD2, DSP, DVL1, DVL3, DYNC1LI1, ECM2, EDIL3,
EFNB2, EGF, EGFLAM, EGFR, ELANE, EMILIN1, ENTPD2, EPB41L5, ERBB3, ERCC2, ERCC6, ESR1, ETFDH, ETNK1, EXOC4, EZR, F10, F11, F2, F7, FAF1, FAT1, FAT3, FEN1, FER,
FERMT3, FGA, FGB, FGD4, FGG, FIG4, FLT1, FOXF1, FPR1, FRS2, GAB2, GGCX, GHR, GIT1, GIT2, GNA13, GNAQ, GNB1, GNPAT, GP6, GPAM, GPD2, GPI, GRB10, GRB2,
GSN, GTF2H1, HACD3, HACL1, HADHA, HADHB, HAUS6, HCK, HERPUD1, HGF, HIF1A, HIPK3, HK2, HOMER1, HOXA7, HP, HPS5, HPS6, HRAS, HRH1, HSD17B12, HSD17B4, HSH2D, HSP90AA1, HSP90B1,
HSPA5, IBTK, IFNAR1, IFNGR1, IL10RB, IL6, IL6ST, ILK, IMPA1, INPP5D, INPPL1, INSR, INTS13, IP6K1, IP6K2, IP6K3, IRS1, IRS2, ITCH, ITGA6, ITGAV, ITGB1, ITGB1BP1, ITGB2, ITGB3,
ITPR1, JAK2, KDR, KIF13B, KIF2A, KIFAP3, KIT, KLKB1, KRAS, L1CAM, LMAN1, LNPK, LPCAT3, LPGAT1, LYN, MADD, MAEA, MAP2K1, MAP2K5, MAP3K1, MAP3K11, MAP3K2, MAP3K20, MAP3K21, MAP3K5,
MAP3K6, MAP3K7, MAP3K9, MAP4K1, MAP4K3, MAP4K5, MAPK1, MAPK14, MAPK9, MBOAT1, MBOAT2, MDFIC, MED1, MED21, MIA3, MLH1, MLYCD, MME, MMP14, MPP1, MPPE1, MRE11, MSH6, MSN, MTOR,
MTSS1, MUL1, MYF5, NAPEPLD, NBN, NCK1, NCK2, NDC80, NDNF, NDUFS1, NEDD9, NF1, NF2, NID1, NOS3, NOTCH1, NOTCH2, NOTCH3, NR1H3, NRAS, NTRK1, NUMB, OCRL, OGA, ONECUT2,
P2RX1, P2RY12, PAFAH1B1, PAK1, PARD3, PARD6B, PARD6G, PCBP1, PCNA, PCYT1A, PDCD10, PDCD6IP, PDE7A, PDGFA, PDGFB, PDGFRB, PDPK1, PDPN, PDS5A, PDS5B, PDSS2, PELI1, PEX13, PEX5, PEX7,
PF4, PGAP2, PI4K2A, PI4KA, PI4KAP1, PI4KAP2, PI4KB, PIGA, PIGB, PIGG, PIGK, PIGL, PIGM, PIGN, PIGS, PIGT, PIGV, PIGW, PIGX, PIK3C2A, PIK3C2B, PIK3C2G, PIK3C3, PIK3CA, PIK3CB,
PIK3CD, PIK3CG, PIK3R1, PIK3R2, PIK3R3, PIKFYVE, PIP4K2A, PIP4K2C, PIP5K1A, PIP5K1B, PIP5K1C, PKN1, PKN2, PLAA, PLAT, PLAU, PLCB1, PLCE1, PLCG1, PLCG2, PLEK, PLEKHA2, PLEKHA7, PLG, PLSCR1,
PNPLA3, POFUT3, PPARA, PPARG, PPARGC1A, PPFIA1, PPFIA2, PPP1CB, PPP1R2, PPP2CA, PRC1, PRKAA1, PRKAA2, PRKAB2, PRKAG1, PRKAG2, PRKCD, PRKCE, PRKCQ, PRKCZ, PRKDC, PROC, PROS1, PRSS2, PSEN1,
PSEN2, PSMD1, PSMD12, PSMD7, PTDSS1, PTEN, PTGER3, PTK2, PTK2B, PTPN11, RAB27A, RAB5A, RACGAP1, RAD17, RAD21, RAD50, RAF1, RALA, RALBP1, RAPGEF2, RAPGEF6, RAPH1, RASA1, RASA2, RB1,
RB1CC1, RBL1, RBL2, RDX, RELL2, RFC1, RFC4, RIPK1, RNF10, ROCK1, ROCK2, RPS6KB1, SACM1L, SBF2, SCYL2, SDC4, SEH1L, SELENOI, SELP, SENP2, SERINC1, SFN, SGMS1, SH2D3A, SH3KBP1,
SH3RF1, SHB, SHC1, SIRT1, SKAP2, SLC25A20, SLC30A1, SLC30A5, SLC30A7, SMAD2, SMAD3, SMC1A, SMC2, SMC3, SMG1, SMPDL3A, SNX13, SNX27, SNX6, SOAT1, SOAT2, SOCS4, SOCS5, SOCS6, SORBS1,
SOS2, SPAG5, SPAST, SPOPL, SPP1, SPRED1, SPRED2, SPRED3, SPTLC2, SQSTM1, SRI, STAG1, STAG2, STAMBP, STAT1, STAT5B, STIM2, STK11, STK3, STK38, STRADB, STRN, STXBP1, STXBP3, SUMO1,
SUPT6H, SWAP70, SYK, SYNJ2, TAB2, TAOK1, TAOK3, TBCE, TBK1, TFCP2, TFRC, TGFA, TGFB1, TGFBR2, THBD, THBS1, TLR4, TLR6, TMPRSS3, TMPRSS6, TNFRSF11A, TOP1, TOP2A, TPM1, TRAF2,
TRAF6, TRAPPC11, TREML1, TRIM24, TRIM28, TRPC1, TRPM7, TSC1, TSC2, TSG101, UBA5, UBC, UBE2B, UBE2C, UBE2I, UBE2K, UBE2N, UBE2Q2, UBE2W, UBQLN1, UBR3, UBXN4, UCHL1, USP1, USP14,
USP15, USP16, USP24, USP25, USP33, USP34, USP38, USP44, USP46, USP47, USP5, USP7, USP9X, UTRN, VAMP3, VAV1, VAV3, VCL, VPS35, VPS36, VPS4B, VTN, VWC2, VWF, WAS,
WNT1, WWP1, YWHAB, YWHAG, YWHAH, YWHAQ, YWHAZ, ZAP70, ZEB2, ZFAND5, ZWINT
